GO term: autophagy of mitochondrion
Species: Schizosaccharomyces pombe
Database: Gene Ontology annotations
Description: The autophagic process in which mitochondria are delivered to a type of vacuole and degraded in response to changing cellular conditions.
Identifier: GO:0000422
Parent terms: is a autophagy
Child terms with annotated genes: mitophagy (26)
Aspect: biological process
Evidence codes: IBA biological aspect of ancestor; IEA electronic annotation

Genes annotated directly (1):
- atg13 (autophagy-associated protein kinase regulatory subunit Atg13): involved in, IEA

Genes annotated directly: involved in, IBA (8):
atg11 atg12 atg1801 atg1802 atg1803 atg2 atg3 fun14

Further genes annotated to more specific terms (17):
- atg20 (sorting nexin Atg20)
- atg4 (Atg8 deconjugator Atg4)
- atg43 (mitophagy receptor Atg43)
- atg7 (activating enzyme Atg7p)
- atg1 (autophagy serine/threonine protein kinase Atg1)
- atg2402 (autophagy associated protein)
- atg8 (autophagy-associated protein Atg8)
- atg6 (beclin family protein)
- atg9 (autophagy-associated protein Atg9)
- atg5 (autophagy-associated protein Atg5)
- atg10 (autophagy C terminal domain family protein)
- phb2 (prohibitin Phb2)
- atg14 (protein Atg14)
- atg17 (autophagy-associated protein kinase activator Atg17)
- phb1 (prohibitin Phb1)
- atg24 (autophagy associated protein Atg24)
- atg44 (mitofissin Atg44)
